Gene-disease associations from all sources, text mining included, DisGeNET
Organism: Homo sapiens
Each line gives the genes, then the name.

CCDC22 -> RITSCHER-SCHINZEL SYNDROME 2
POLR1C -> RNA polymerase III-related leukodystrophy
WNT5A, ROR2, DVL3 -> ROBINOW SYNDROME, AUTOSOMAL DOMINANT 1
DVL1, DVL3, FZD2 -> ROBINOW SYNDROME, AUTOSOMAL DOMINANT 2
DVL3, FZD2 -> ROBINOW SYNDROME, AUTOSOMAL DOMINANT 3
ROR2, PRICKLE1 -> ROBINOW SYNDROME, AUTOSOMAL RECESSIVE, WITH APLASIA/HYPOPLASIA OF PHALANGES AND METACARPALS/METATARSALS
ROR2, PRICKLE1 -> ROBINOW SYNDROME, AUTOSOMAL RECESSIVE, WITH BRACHY-SYN-POLYDACTYLY
VEGFA, ADIPOQ, PKP3, SLC40A1, ADIPOR1 -> ROSE Cluster 2
NGF, BRD2, VEGFA -> ROSE Cluster 3
OFD1, RS1 -> RP23 gene
CREBBP, EP300 -> RUBINSTEIN-TAYBI SYNDROME 1
EP300, EP300-AS1 -> RUBINSTEIN-TAYBI SYNDROME 2
SPRTN -> RUIJS-AALFS SYNDROME
ARX, DLG3, STMN1, MECP2 -> RUSSELL-SILVER SYNDROME, X-LINKED
INSR, IGF1, GH1, LEP -> Rabson-Mendenhall Syndrome
DOCK9 -> Racing thoughts
ESCO2, MPL, TWIST1, CHD7 -> Radial aplasia
GLI3, SAMD9, SALL4 -> Radial club hand
BGN, EIF4A3, SALL4, PIEZO2 -> Radial deviation of hand
FGF10, FGFR3, FGFR2, IHH -> Radial deviation of the 3rd finger
IHH -> Radial deviation of the 4th finger
CREBBP, EP300, GLI1 -> Radial deviation of thumb terminal phalanx
COMP -> Radial metaphyseal irregularity
C4BPA, PRNP, PRDX2, ABCB6, CARD14 -> Radial nerve palsy
PITX1 -> Radially deviated wrists
SERPINE1, ACE, VWF -> Radiation Nephropathy
ALOX5, CCL17, CCL22, TGFB1 -> Radiation Pneumonitis
SOD2 -> Radiation Sickness
NF2, PTEN -> Radiation induced meningioma
FLT4, MYC -> Radiation-Related Angiosarcoma
SMUG1 -> Radiation-Related Sarcoma
TXN -> Radiation-induced disorder
TLR4, CXCR4, MIR146A -> Radiation-induced liver disease
GDNF, SMUG1 -> Radiation-induced xerostomia
AQP4, IL6, CXCL8, PDE2A -> Radiculitis
CSF3, MOG -> Radiculomyelopathy
ACR, STAT3 -> Radiculopathy, Cervical
IGF2, PLAG1, HMGA2 -> Radiolabeled somatostatin analog study
HOXA11, MECOM, CCR7 -> Radioulnar Synostosis with Amegakaryocytic Thrombocytopenia
CANT1 -> Radioulnar dislocation
